split hand-foot malformation
Mus musculus, Rat Genome Database disease ontology annotations

A bone development disease characterized by malformation of the central rays of the autopod and presenting with syndactyly, median clefts of the hands and feet, and aplasia and/or hypoplasia of the phalanges, metacarpals, and metatarsals. Some patients also have mental retardation, ectodermal and craniofacial findings, and orofacial clefting.

Identifier: DOID:0090020
Synonyms: lobster-claw deformity; split hand/foot malformation; split-hand deformity; split hand foot deformity
Parent terms: is a bone development disease; is a Congenital Limb Deformities
Child terms with annotated genes: split hand-foot malformation 1 (2); split hand-foot malformation 4 (1); split hand-foot malformation 1 with sensorineural hearing loss (1); split hand-foot malformation 3 (1); split hand-foot malformation 6 (1); Split-Foot Malformation with Mesoaxial Polydactyly (1)
Evidence codes: IAGP association of genotype and phenotype; ISO sequence orthology

Genes annotated directly (8):
- Flna (filamin, alpha): ISO from ClinVar PMID:26404489
- Map3k20 (mitogen-activated protein kinase kinase kinase 20): IAGP from MouseDO
- Nipbl (NIPBL cohesin loading factor): ISO from ClinVar PMID:15318302
- Plaa (phospholipase A2, activating protein): ISO from ClinVar PMID:16199547
- Fgfr2 (fibroblast growth factor receptor 2): ISO from ClinVar PMID:25741868
- Lef1 (lymphoid enhancer binding factor 1): ISO from ClinVar PMID:25741868
- Dlx5 (distal-less homeobox 5): ISO from CTD
- Trp63 (transformation related protein 63): ISO from ClinVar PMID:10535733

Further genes annotated to more specific terms (3):
- Dlx6 (distal-less homeobox 6)
- Fbxw4 (F-box and WD-40 domain protein 4)
- Wnt10b (WNT family member 10B)
